Organism: Bos taurus
Source: Gene Ontology annotations
Aspect: biological process
Evidence codes: IEA electronic annotation; ISS sequence or structural similarity

Genes annotated directly (3):
- MYD88 (MYD88 innate immune signal transduction adaptor): involved in, ISS
- TLR7 (toll like receptor 7): involved in, IEA
- TLR8 (toll like receptor 8): involved in, IEA

GO term: toll-like receptor 8 signaling pathway
The series of molecular signals initiated by a ligand binding to the endolysosomal toll-like receptor 8.
Identifier: GO:0034158
Synonyms: TLR8 signaling pathway; toll-like receptor 8 signalling pathway
Parent terms: is a endolysosomal toll-like receptor signaling pathway
